MP:0001463 abnormal spatial learning
Mus musculus, Enrichr library MGI Mammalian Phenotype 2017

Set type: genes associated with a phenotype

Genes (162):
Atxn1, Rasgrf1, Rtn4r, Rarb, Septin5, Fas, Cpt1c, Mapt, Timp3, Slc8a2, Htr2c, Kcnn2, Nrcam, B4galt2, Nrn1, Dffa, Arc, Kcnip3, Ckb, Il6, Lrrn4, Ptpra, Ncf1, Asic1, Nos3,
Cdk5r1, Hcn1, Grin2a, Esr2, Creb1, Atp1a3, Psen1, Ndrg4, Selenop, Baiap2, Oprl1, Arhgef9, Arsa, Aga, Wfs1, Mapk1, Apbb1, Nxph3, Ric8a, Plcb1, Nbea, Npy2r, L1cam, Tmod2, Oprm1,
Spred1, Dlg4, Lrpap1, Ubr1, Htr1a, Sez6, Lhx8, Idua, Chst10, Grn, Nrep, Arsg, Kif17, En2, Disc1, Camkk2, Lepr, Gabra5, Ngfr, Mbp, Drd1, Shank3, Slc6a3, Ntan1, Adam11,
Ldlr, Hdc, Scly, Synpo, Vdac1, Ptger2, Arx, Nf1, Zic2, Amph, Fyn, Shank1, Hsd11b1, Nlgn3, Cplx2, Ptprz1, Rgs14, Eif4ebp2, Nos1, Epha6, Foxb1, Prkn, Cacna1b, Ndn, Slc24a2,
Htr1b, Snap25, Apoe, Nrgn, Clock, Tacr3, Adra1b, Nqo2, Dlg3, Fxr2, Ptprd, B3gat1, Kcnab1, Thrb, Ctnnd2, Man2b1, Ccr5, Add2, Cybb, Dcdc2a, Wasf1, Grin1, Slc6a9, Otc, Arhgef6,
Apod, Fmr1, Grm5, Grid2, Adcy1, Prkcg, Ncoa1, Ccl3, Pde1b, Ncam1, Crmp1, Bace1, Slc6a8, Ryr3, Atp13a2, Ophn1, Dcx, Fzd9, Shank2, Ube3a, Lrp8, Grm1, Rora, Mbd1, Tsc2,
Chrd, Fos, Pafah1b1, CKMT1A, Kcnab2, Aff2, Itsn1, Akap5, Atp1a2, Chrna7, Camk2a, Ptprf
